microRNA set: GO0007498 mesoderm development
Species: Mus musculus
Database: miEAA, miRWalk GO mature

microRNAs (35):
mmu-miR-16-5p mmu-miR-503-5p mmu-miR-145a-5p mmu-miR-26a-5p mmu-miR-30a-5p mmu-miR-210-3p mmu-miR-29b-3p mmu-miR-136-5p mmu-miR-93-5p mmu-miR-30b-5p mmu-miR-23b-3p mmu-miR-150-5p mmu-miR-122-5p mmu-miR-340-5p mmu-miR-20b-5p mmu-let-7b-5p mmu-miR-541-5p mmu-miR-18a-5p mmu-miR-19b-3p mmu-miR-30e-5p mmu-miR-181a-5p mmu-miR-301b-3p mmu-miR-182-5p mmu-miR-30d-5p mmu-miR-7b-5p
mmu-miR-324-3p mmu-miR-30c-5p mmu-miR-149-5p mmu-miR-124-3p mmu-miR-17-5p mmu-miR-455-3p mmu-miR-125b-5p mmu-miR-27b-3p mmu-miR-15a-5p mmu-miR-24-3p
